Gene list: ATF2 (part 1 of 3)
Species: Homo sapiens
Database: Harmonizome dataset ENCODE Transcription Factor Targets
Description: activating transcription factor 2. This gene encodes a transcription factor that is a member of the leucine zipper family of DNA binding proteins. The encoded protein has been identified as a moonlighting protein based on its ability to perform mechanistically distinct functions This protein binds to the cAMP-responsive element (CRE), an octameric palindrome. It forms a homodimer or a heterodimer with c-Jun and stimulates CRE-dependent transcription. This protein is also a histone acetyltransferase (HAT) that specifically acetylates histones H2B and H4 in vitro; thus it may represent a class of sequence-specific factors that activate transcription by direct effects on chromatin components. The encoded protein may also be involved in cell's DNA damage response independent of its role in transcriptional regulation. Several alternatively spliced transcript variants have been found for this gene [provided by RefSeq, Jan 2014] (NCBI Entrez Gene Database, 1386)
Link: http://www.ncbi.nlm.nih.gov/gene/1386
Set type: transcription factor
Association: target gene-transcription factor associations by binding of transcription factor near transcription start site of gene
Measurement: transcription factor DNA-binding by ChIP-seq

Genes (10102):
A2ML1 AAAS AAGAB AAK1 AAMDC AAMP AAR2 AARS1 AARS2 AASDH AASDHPPT AASS AATF ABCA1 ABCA10 ABCA11P ABCA12 ABCA17P ABCA2 ABCA3 ABCA5 ABCA7 ABCB10 ABCB4 ABCB6
ABCB8 ABCC1 ABCC10 ABCC4 ABCD2 ABCD4 ABCE1 ABCF3 ABHD11 ABHD12 ABHD13 ABHD14A ABHD14A-ACY1 ABHD14B ABHD17B ABHD18 ABHD2 ABHD3 ABHD5 ABI1 ABI2 ABI3 ABITRAM ABL1 ABR
ABRACL ABRAXAS1 ABRAXAS2 ABT1 ABTB1 ABTB2 ACAA1 ACAA2 ACACA ACAD10 ACAD11 ACAD8 ACAD9 ACADM ACADSB ACADVL ACAP1 ACAP3 ACAT1 ACAT2 ACBD3 ACBD4 ACBD5 ACBD6 ACCS
ACD ACER2 ACHE ACIN1 ACKR3 ACO2 ACOT13 ACOT2 ACOT7 ACOT8 ACOT9 ACOX1 ACOX3 ACP2 ACSL1 ACSL3 ACSM5 ACSM6 ACSS1 ACTA2 ACTB ACTG1 ACTL10 ACTL6A ACTL6B
ACTMAP ACTN1 ACTN3 ACTN4 ACTR10 ACTR1A ACTR1B ACTR2 ACTR3 ACTR3B ACTR3C ACTR6 ACTR8 ACTRT3 ACVR2A ACVR2B ACY3 ACYP2 ADA ADAM10 ADAM15 ADAM17 ADAM22 ADAM28 ADAM8
ADAM9 ADAMTS17 ADAMTS3 ADAMTS6 ADAMTSL5 ADAP1 ADAR ADARB2 ADAT1 ADAT2 ADAT3 ADCK1 ADCK5 ADCY1 ADCY3 ADCY8 ADD1 ADD3 ADGRE5 ADGRF3 ADGRG5 ADGRL1 ADGRL2 ADGRV1 ADH5
ADHFE1 ADI1 ADIPOR2 ADIRF ADISSP ADK ADM ADM2 ADM5 ADNP ADNP2 ADO ADPGK ADPRH ADPRM ADPRS ADRA1A ADRA2A ADRA2C ADRM1 ADSL ADSS1 ADSS2 AEBP2 AEN
AFF1 AFF3 AFF4 AFG1L AFG2A AFG2B AFG3L1P AFG3L2 AFMID AFTPH AGA AGAP11 AGAP3 AGBL2 AGBL3 AGBL5 AGFG1 AGFG2 AGGF1 AGK AGL AGMAT AGO1 AGO2 AGO3
AGPAT1 AGPAT2 AGPAT3 AGPAT4 AGPAT5 AGPS AGTPBP1 AHCTF1 AHCY AHCYL1 AHCYL2 AHDC1 AHI1 AHI1-DT AHNAK AHSA1 AHSA2P AHSG AICDA AIDA AIFM1 AIG1 AIM2 AIMP1 AIMP2
AIP AIRIM AJM1 AJUBA AK2 AK3 AK4 AK9 AKAP1 AKAP10 AKAP11 AKAP12 AKAP13 AKAP17A AKAP5 AKAP8 AKAP8L AKAP9 AKIRIN1 AKIRIN2 AKR1A1 AKR1B1 AKR1B15 AKT1S1 AKT2
AKTIP ALAD ALAS1 ALCAM ALDH16A1 ALDH2 ALDH3A2 ALDH4A1 ALDH5A1 ALDH6A1 ALDH7A1 ALDH9A1 ALDOA ALDOC ALG1 ALG10 ALG10B ALG13 ALG14 ALG2 ALG3 ALG5 ALG8 ALG9 ALKBH1
ALKBH2 ALKBH3 ALKBH4 ALKBH5 ALKBH6 ALKBH8 ALOXE3 ALPL ALS2 ALX1 AMACR AMD1 AMDHD2 AMER1 AMH AMIGO3 AMN1 AMOTL1 AMOTL2 AMPD2 AMT AMZ2 AMZ2P1 ANAPC1 ANAPC10
ANAPC13 ANAPC15 ANAPC16 ANAPC2 ANAPC5 ANAPC7 ANG ANGEL1 ANGEL2 ANGPTL2 ANGPTL6 ANK1 ANK2 ANKAR ANKFY1 ANKHD1 ANKHD1-EIF4EBP3 ANKIB1 ANKLE1 ANKLE2 ANKMY2 ANKRA2 ANKRD11 ANKRD12 ANKRD13A
ANKRD13B ANKRD13C ANKRD13C-DT ANKRD13D ANKRD17 ANKRD24 ANKRD26 ANKRD28 ANKRD33B ANKRD34A ANKRD37 ANKRD39 ANKRD40 ANKRD42 ANKRD44 ANKRD46 ANKRD49 ANKRD54 ANKRD65 ANKS1A ANKZF1 ANLN ANO5 ANO6 ANO8
ANP32A ANP32B ANP32E ANTKMT ANTXR2 ANXA11 ANXA2 ANXA2R ANXA3 ANXA4 ANXA5 ANXA6 ANXA7 ANXA9 AOPEP AOX1 AP1AR AP1B1 AP1G1 AP1G2 AP1M1 AP1M2 AP1S1 AP1S2 AP1S3
AP2A1 AP2A2 AP2B1 AP2M1 AP2S1 AP3B1 AP3B2 AP3D1 AP3M1 AP3M2 AP3S1 AP3S2 AP4B1 AP4E1 AP4M1 AP4S1 AP5M1 AP5S1 AP5Z1 APAF1 APBA1 APBA3 APBB1IP APBB2 APBB3
APC APEH APEX1 APH1A API5 APIP APLF APLP1 APLP2 APMAP APOA1 APOBEC3B APOBEC3C APOBEC3H APOBEC4 APOBR APOC4 APOC4-APOC2 APOE APOL2 APOL6 APOLD1 APOM APOO APPBP2
APPL1 APPL2 APRT APTX AQP11 AQP3 AQP7 AQR ARAP2 ARB2A ARB2BP AREL1 ARF3 ARF4 ARF5 ARF6 ARFGAP2 ARFGAP3 ARFGEF2 ARFIP1 ARFIP2 ARFRP1 ARG2 ARHGAP1 ARHGAP11B
ARHGAP15 ARHGAP17 ARHGAP19 ARHGAP19-SLIT1 ARHGAP21 ARHGAP22 ARHGAP25 ARHGAP26 ARHGAP30 ARHGAP31 ARHGAP4 ARHGAP42 ARHGAP9 ARHGDIA ARHGDIB ARHGEF1 ARHGEF10L ARHGEF12 ARHGEF17 ARHGEF2 ARHGEF39 ARID1A ARID1B ARID2 ARID3A
ARID3B ARID4A ARID4B ARID5A ARID5B ARIH1 ARIH2 ARIH2OS ARK2C ARK2N ARL1 ARL11 ARL14EP ARL15 ARL16 ARL2 ARL2-SNX15 ARL2BP ARL3 ARL4A ARL5A ARL5B ARL5C ARL6 ARL6IP1
ARL6IP4 ARL6IP5 ARL6IP6 ARL8A ARL8B ARMC1 ARMC10 ARMC12 ARMC5 ARMC6 ARMC7 ARMC8 ARMCX3 ARMCX5 ARMCX5-GPRASP2 ARMH1 ARMH3 ARNT ARPC1A ARPC1B ARPC2 ARPC3 ARPC4 ARPC4-TTLL3 ARPC5
ARPC5L ARPP19 ARRDC1-AS1 ARRDC2 ARRDC3 ARSB ARSK ART3 ART5 ARTN ARV1 ASAH1 ASAH2B ASAP1 ASB1 ASB16-AS1 ASB2 ASB3 ASB6 ASB7 ASB8 ASCC1 ASCC2 ASCC3 ASF1A
ASF1B ASGR1 ASH1L ASH2L ASIC2 ASL ASMTL-AS1 ASNS ASNSD1 ASPH ASPHD1 ASPHD2 ASPM ASPSCR1 ASTE1 ASTL ASXL1 ASXL2 ATAD1 ATAD2 ATAD2B ATAD3A ATAD3B ATAD5 ATCAY
ATE1 ATF1 ATF2 ATF3 ATF4 ATF5 ATF6 ATF6B ATF7 ATF7IP ATG10 ATG101 ATG12 ATG13 ATG14 ATG16L1 ATG16L2 ATG2A ATG3 ATG4B ATG4C ATG5 ATG7 ATG9A ATIC
ATL1 ATL2 ATL3 ATM ATN1 ATOH7 ATOSB ATP10D ATP11B ATP13A1 ATP13A2 ATP1A1 ATP1A1-AS1 ATP1B3 ATP23 ATP2A2 ATP2A3 ATP2B4 ATP2C1 ATP5F1B ATP5F1C ATP5F1D ATP5F1E ATP5IF1 ATP5MC1
ATP5MC2 ATP5MC3 ATP5ME ATP5MF ATP5MF-PTCD1 ATP5MG ATP5MJ ATP5MK ATP5PB ATP5PD ATP5PF ATP5PO ATP6V0A1 ATP6V0A2 ATP6V0A4 ATP6V0B ATP6V0C ATP6V0CP3 ATP6V0D1 ATP6V0E1 ATP6V1A ATP6V1B2 ATP6V1C1 ATP6V1D ATP6V1E1
ATP6V1F ATP6V1G1 ATP6V1G2 ATP6V1H ATP7A ATP8A1 ATP8B2 ATP8B3 ATP9B ATPAF1 ATPAF2 ATPSCKMT ATR ATRAID ATRIP ATRN ATRX ATXN1 ATXN1L ATXN2 ATXN2L ATXN3 ATXN7 ATXN7L1 ATXN7L2
ATXN7L3 AUNIP AUP1 AURKA AURKAIP1 AURKB AVL9 AVPI1 AXDND1 AXL AZI2 AZIN1 B2M B3GALNT2 B3GALT4 B3GALT5-AS1 B3GALT6 B3GAT3 B3GLCT B3GNT1 B3GNT7 B3GNT9 B4GALNT4 B4GALT1 B4GALT2
B4GALT3 B4GALT4 B4GALT5 B4GALT6 B4GALT7 B9D1 B9D2 BABAM1 BABAM2 BACC1 BACH2 BAG1 BAG2 BAG4 BAG5 BAIAP2L1 BAK1 BANF1 BANK1 BANP BAP1 BARD1 BARHL1 BASP1 BASP1-AS1
BATF BATF2 BAX BAZ1A BAZ1B BAZ2A BAZ2B BBC3 BBIP1 BBLN BBS1 BBS10 BBS4 BBS7 BBX BCAM BCAP29 BCAR3 BCAS2 BCAS3 BCAS4 BCAT1 BCAT2 BCCIP BCDIN3D
BCKDHA BCKDHB BCL10 BCL11A BCL11B BCL2 BCL2A1 BCL2L1 BCL2L12 BCL2L13 BCL6 BCL6B BCL7B BCL9 BCL9L BCLAF1 BCO2 BCOR BCRP2 BCS1L BDH2 BDKRB2 BDNF BDNF-AS BDP1
BECN1 BEND3 BEND6 BEST1 BEST4 BET1 BET1L BEX1 BEX3 BEX4 BFAR BGLAP BHLHE40 BICD2 BICDL3P BICRA BIK BIN3 BIRC2 BIRC3 BIRC5 BIRC6 BIVM BKGD BLCAP
BLK BLM BLNK BLOC1S1 BLOC1S1-RDH5 BLOC1S2 BLOC1S3 BLOC1S5 BLOC1S5-TXNDC5 BLOC1S6 BLTP2 BLVRA BLVRB BLZF1 BMAL2 BMF BMP2K BMP4 BMPR1A BMPR2 BMS1 BMS1P4 BNIP1 BNIP2 BNIP3L
BOD1 BOD1L1 BOLA3 BOLA3-DT BOLL BORA BORCS5 BORCS6 BORCS7 BORCS7-ASMT BORCS8 BORCS8-MEF2B BPGM BPHL BPNT1 BPTF BRAF BRAP BRCA1 BRCA2 BRD10 BRD3OS BRD8 BRF2 BRI3BP
BRIP1 BRIX1 BRK1 BRMS1 BROX BRPF1 BRPF3 BRSK1 BRWD1 BRWD1-AS1 BSCL2 BSDC1 BSG BSND BST2 BTAF1 BTBD1 BTBD10 BTBD19 BTBD7 BTBD9 BTD BTF3 BTF3L4 BTG1
BTG2 BTG3 BTK BTLA BTN1A1 BTN3A2 BTRC BUB1 BUB1B BUB3 BUD13 BUD23 BUD31 BYSL BZW1 BZW2 C10orf55 C10orf88 C10orf95 C11orf24 C11ORF48 C11orf58 C11orf65 C11orf68 C11orf71
C12orf43 C12orf57 C12orf60 C14orf119 C15orf40 C15orf61 C15orf62 C16orf46 C16orf54 C16orf86 C16orf95 C17orf100 C17orf107 C17orf75 C18ORF21 C18orf32 C18orf54 C19orf25 C19orf47 C19orf48P C19orf53 C19orf73 C1D C1GALT1 C1orf174
C1orf185 C1orf210 C1orf216 C1orf220 C1orf35 C1orf50 C1orf52 C1orf54 C1orf56 C1orf74 C1orf94 C1QBP C1QTNF6 C1R C1RL C1RL-AS1 C20orf204 C20orf96 C21orf91 C22orf23 C22orf39 C22orf46P C2CD2L C2CD3 C2CD4A
C2CD5 C2orf15 C2orf42 C2orf68 C2orf69 C2orf76 C3orf18 C3orf38 C3orf62 C4orf33 C4orf36 C4orf46 C5orf15 C5orf22 C5orf24 C5orf34 C6orf120 C6orf52 C6orf62 C6orf89 C7orf25 C8G C8orf33 C8orf44 C8orf44-SGK3
C8orf58 C8orf76 C8orf82 C9orf163 C9orf40 C9orf43 C9orf72 C9orf85 CA11 CA13 CA2 CA5BP1 CAAP1 CAB39 CAB39L CABIN1 CABLES2 CABP1 CABYR CACFD1 CACHD1 CACNA2D1 CACNB3 CACNG6 CACTIN
CACUL1 CACYBP CAD CADM1 CAGE1 CAHM CALB1 CALCB CALCOCO1 CALCOCO2 CALCRL CALD1 CALM1 CALM2 CALM3 CALR CAMK1 CAMK1D CAMK2D CAMKMT CAMLG CAMP CAMSAP2 CAMTA1 CAMTA2
CAND1 CAND2 CANX CAP1 CAP2 CAPN1 CAPN10 CAPN13 CAPN14 CAPN15 CAPN7 CAPNS1 CAPRIN1 CAPRIN2 CAPS2 CAPZA1 CAPZB CARD11 CARD19 CARD8 CARD8-AS1 CARF CARHSP1 CARINH CARM1
CARMIL1 CARMIL2 CARNMT1 CARS1 CARS2 CASC15 CASC3 CASD1 CASKIN2 CASP10 CASP12 CASP3 CASP6 CASP7 CASP8 CASP8AP2 CASP9 CAST CASTOR1 CASZ1 CAT CATSPER2P1 CATSPER4 CATSPERD CATSPERE
CATSPERG CATSPERZ CAV1 CAVIN3 CBFA2T2 CBFA2T3 CBFB CBLB CBLL1 CBLN3 CBR4 CBS CBX1 CBX3 CBX3P2 CBX4 CBX5 CBX6 CBX8 CBY2 CBY3 CC2D1B CC2D2B CCAR1 CCAR2
CCDC102A CCDC102B CCDC106 CCDC107 CCDC110 CCDC12 CCDC121 CCDC122 CCDC124 CCDC126 CCDC13 CCDC134 CCDC137 CCDC138 CCDC14 CCDC142 CCDC144BP CCDC148 CCDC15 CCDC150 CCDC152 CCDC157 CCDC159 CCDC163 CCDC167
CCDC169 CCDC169-SOHLH2 CCDC171 CCDC174 CCDC18 CCDC180 CCDC186 CCDC191 CCDC24 CCDC25 CCDC28A CCDC28B CCDC39 CCDC43 CCDC47 CCDC50 CCDC51 CCDC57 CCDC59 CCDC6 CCDC61 CCDC66 CCDC69 CCDC7 CCDC71
CCDC71L CCDC74A CCDC77 CCDC8 CCDC80 CCDC82 CCDC85B CCDC86 CCDC87 CCDC88A CCDC88B CCDC88C CCDC9 CCDC90B CCDC92 CCDC97 CCL15 CCL22 CCL25 CCL27 CCL3 CCL4 CCL5 CCM2 CCN1
CCN2 CCNA2 CCNB1 CCNB1IP1 CCNB2 CCNC CCND1 CCND2 CCND3 CCNDBP1 CCNE1 CCNG1 CCNG2 CCNH CCNI CCNI2 CCNK CCNL1 CCNL2 CCNT1 CCNT2 CCP110 CCPG1 CCR1 CCR10
CCR4 CCR5 CCR7 CCR8 CCR9 CCS CCSER2 CCT2 CCT3 CCT4 CCT5 CCT6A CCT6A2P CCT6B CCT7 CCT8 CD101 CD151 CD164 CD19 CD1D CD200R1 CD209 CD22 CD226
CD24 CD244 CD248 CD27 CD274 CD276 CD28 CD2AP CD2BP2 CD300A CD320 CD37 CD38 CD40 CD48 CD52 CD53 CD55 CD58 CD59 CD5L CD63 CD68 CD69 CD70
CD72 CD74 CD79A CD79B CD80 CD81 CD83 CD86 CDADC1 CDC123 CDC14A CDC16 CDC20 CDC23 CDC25A CDC25B CDC25C CDC26 CDC37 CDC37L1 CDC40 CDC42 CDC42BPA CDC42EP1 CDC42EP2
CDC42EP3 CDC42EP4 CDC42SE1 CDC42SE2 CDC45 CDC50A CDC5L CDC6 CDC7 CDC73 CDCA2 CDCA3 CDCA4 CDCA5 CDCA7 CDCA7L CDCA8 CDH1 CDH10 CDH17 CDH24 CDH3 CDIN1 CDIP1 CDIPT
CDK1 CDK10 CDK11A CDK11B CDK12 CDK13 CDK14 CDK16 CDK17 CDK19 CDK2AP1 CDK2AP2 CDK4 CDK5 CDK5RAP1 CDK5RAP2 CDK5RAP3 CDK6 CDK7 CDK9 CDKAL1 CDKL3 CDKL5 CDKN1B CDKN2A
CDKN2A-AS1 CDKN2AIP CDKN2B-AS1 CDKN2C CDKN2D CDKN3 CDNF CDON CDPF1 CDR2L CDS1 CDS2 CDT1 CDV3 CEBPB CEBPE CEBPG CEBPZ CELF3 CELF6 CELSR3 CEMIP CEMP1 CENATAC CENPA
CENPBD1P CENPC CENPE CENPF CENPH CENPK CENPL CENPM CENPN CENPO CENPP CENPQ CENPS CENPS-CORT CENPT CENPU CENPV CENPW CEP104 CEP120 CEP135 CEP15 CEP152 CEP162 CEP164
CEP170 CEP170B CEP19 CEP192 CEP250 CEP290 CEP295 CEP350 CEP41 CEP44 CEP57 CEP57L1 CEP63 CEP68 CEP70 CEP76 CEP78 CEP83 CEP85L CEP89 CEP95 CEP97 CEPT1 CER1 CERCAM
CERK CERS4 CERS6 CERT1 CES2 CES3 CETN3 CFAP119 CFAP20 CFAP20DC CFAP210 CFAP251 CFAP276 CFAP298 CFAP36 CFAP410 CFAP418 CFAP52 CFAP53 CFAP57 CFAP58 CFAP61 CFAP65 CFAP68 CFAP69
CFAP70 CFAP77 CFAP97 CFDP1 CFL1 CFL1P1 CFL2 CFLAR CFLAR-AS1 CFP CGAS CGB1 CGB2 CGGBP1 CGN CGRRF1 CH25H CHAC1 CHAC2 CHAF1A CHAMP1 CHCHD10 CHCHD2 CHCHD3 CHCHD4
CHCHD5 CHCHD7 CHD1 CHD1L CHD2 CHD3 CHD4 CHD8 CHD9 CHEK1 CHEK2 CHERP CHFR CHI3L2 CHIC2 CHKA CHM CHMP1A CHMP1B CHMP2A CHMP3 CHMP4A CHMP4B CHMP5 CHORDC1
CHP1 CHPF CHPF2 CHRAC1 CHRNA6 CHRNB4 CHRND CHST11 CHST12 CHST2 CHST4 CHST7 CHSY1 CHTF18 CHTOP CHUK CHURC1 CHURC1-FNTB CIAO1 CIAO2A CIAO2B CIAO3 CIAPIN1 CIART CIC
CIDEB CIDECP1 CIITA CILK1 CILP CIMAP1B CIMIP5 CINP CIP2A CIPC CIRBP CIRBP-AS1 CIROZ CISD1 CISD2 CISD3 CITED2 CIZ1 CKAP2 CKB CKLF CKLF-CMTM1 CKS1B CKS2 CLASP1
CLASP2 CLASRP CLCC1 CLCF1 CLCN1 CLCN2 CLCN3 CLCN6 CLCN7 CLDN12 CLDN3 CLDN4 CLDN6 CLDN7 CLDN9 CLDND1 CLDND2 CLEC16A CLEC17A CLEC2D CLEC7A CLECL1 CLHC1 CLIC4 CLIP1
CLIP2 CLIP4 CLK1 CLK2 CLK4 CLMP CLN3 CLN5 CLN8 CLNK CLNS1A CLOCK CLP1 CLPB CLPP CLPTM1 CLPX CLSPN CLSTN1 CLSTN3 CLTA CLTB CLTC CLU CLUH
CLUHP3 CLUL1 CLVS1 CLYBL CMAHP CMAS CMC1 CMC2 CMKLR1 CMPK1 CMSS1 CMTM3 CMTR1 CNBP CNDP2 CNEP1R1 CNIH1 CNIH4 CNKSR3 CNMD CNN2 CNN3 CNNM2 CNOT1 CNOT10
CNOT11 CNOT12 CNOT2 CNOT3 CNOT4 CNOT6 CNOT6L CNOT7 CNOT8 CNOT9 CNP CNPPD1 CNPY2 CNPY3 CNPY4 CNR2 CNST CNTD1 CNTFR CNTNAP1 CNTNAP5 CNTROB COA1 COA3 COA4
COA5 COA6 COA8 COASY COG2 COG3 COG4 COG5 COG7 COG8 COIL COL14A1 COL16A1 COL19A1 COL1A1 COL20A1 COL21A1 COL24A1 COL26A1 COL6A4P1 COL9A2 COL9A3 COLEC11 COLGALT1 COMMD1
COMMD10 COMMD2 COMMD3 COMMD3-BMI1 COMMD4 COMMD5 COMMD6 COMMD8 COMMD9 COMTD1 COP1 COPA COPB1 COPB2 COPE COPG1 COPS2 COPS3 COPS4 COPS5 COPS6 COPS7A COPS7B COPS8 COPS9
COPZ1 COQ10B COQ2 COQ3 COQ4 COQ5 COQ6 COQ7 COQ8A COQ8B COQ9 CORIN CORO1A CORO1B CORO1C CORO2A CORO7 CORO7-PAM16 COTL1 COX10 COX11 COX14 COX15 COX16 COX17
COX18 COX19 COX20 COX4I1 COX5A COX5B COX6A1 COX6C COX7A2 COX7A2L COX7B COX7C COX8A COXFA4 COXFA4L2 CPAP CPD CPEB2 CPEB3 CPEB4 CPLANE1 CPLX2 CPNE1 CPNE2 CPNE3
CPNE4 CPNE7 CPNE8 CPNE9 CPOX CPPED1 CPSF1 CPSF2 CPSF3 CPSF4 CPSF6 CPSF7 CPT1B CPT1C CPXM1 CPZ CR1 CR2 CRABP2 CRACR2A CRACR2B CRADD CRAT CRBN CRCP
CREB1 CREB3 CREB3L2 CREB3L4 CREBL2 CREBRF CREBZF CRELD1 CREM CRH CRIM1 CRIP1 CRIP3 CRIPT CRIPTO CRK CRKL CRLF2 CRLF3 CRLS1 CRNDE CROCC CROT CRTAP CRTC1
CRTC2 CRY2 CRYBG1 CRYZ CRYZL1 CS CSAD CSDE1 CSE1L CSF1 CSF2RB CSF3 CSK CSKMT CSMD2 CSNK1A1 CSNK1D CSNK1E CSNK1G1 CSNK1G2 CSNK1G3 CSNK2A1 CSPG4 CSPP1 CSRNP1
CSRNP2 CSRP1 CSTF1 CSTF2 CSTF2T CSTF3 CSTPP1 CTBP1 CTBP1-DT CTBP2 CTBS CTC1 CTCF CTDNEP1 CTDP1 CTDSP1 CTDSP2 CTDSPL2 CTH CTNNA1 CTNNAL1 CTNNB1 CTNNBIP1 CTNNBL1 CTNND1
CTNND2 CTNS CTPS1 CTR9 CTRB1 CTSA CTSB CTSC CTSL CTSO CTSS CTSZ CTTN CTTNBP2NL CTU1 CTU2 CTXN1 CUEDC1 CUEDC2 CUL2 CUL3 CUL4A CUL5 CUL7 CUL9
CUTA CUTC CUX1 CUZD1 CWC15 CWC22 CWC25 CWC27 CWF19L1 CWF19L2 CXADR CXCL2 CXCL5 CXCR3 CXCR4 CXCR5 CXorf38 CXorf58 CXXC1 CXXC4 CXXC5 CYB561 CYB561A3 CYB561D1 CYB561D2
CYB5B CYB5D1 CYB5D2 CYB5R2 CYB5R4 CYBA CYBC1 CYBRD1 CYC1 CYCS CYLD CYP1B1 CYP1B1-AS1 CYP20A1 CYP27B1 CYP2A13 CYP2R1 CYP4V2 CYP51A1 CYREN CYRIB CYS1 CYSRT1 CYSTM1 CYTH1
CYTH2 CYTIP CZIB D2HGDH DAAM1 DAB1 DACT1 DACT3 DAD1 DAG1 DAGLB DALRD3 DANCR DAP3 DAPK1 DAPK3 DAPP1 DARS1 DARS2 DAZAP1 DAZAP2 DBF4 DBF4B DBI DBN1
DBNDD2 DBNL DBP DBR1 DBT DBX1 DCAF1 DCAF10 DCAF11 DCAF12 DCAF13 DCAF16 DCAF17 DCAF4 DCAF5 DCAF6 DCAF7 DCAF8 DCAKD DCDC1 DCK DCLRE1A DCLRE1B DCLRE1C DCP1A
DCP1B DCP2 DCPH1 DCPS DCTD DCTN1 DCTN2 DCTN3 DCTN4 DCTN5 DCTN6 DCTPP1 DCUN1D3 DCUN1D5 DCXR DDA1 DDAH1 DDAH2 DDB1 DDB2 DDHD1 DDHD2 DDIAS DDIT3 DDIT4
DDN DDOST DDR2 DDRGK1 DDX1 DDX10 DDX11L2 DDX17 DDX18 DDX19A DDX19B DDX20 DDX21 DDX23 DDX24 DDX25 DDX27 DDX28 DDX31 DDX39A DDX39B DDX3X DDX41 DDX42 DDX46
DDX47 DDX49 DDX5 DDX50 DDX51 DDX54 DDX55 DDX56 DDX59 DDX6 DDX60 DEAF1 DECR1 DECR2 DEDD DEDD2 DEF6 DEF8 DEFA6 DEGS1 DEK DELE1 DEMA1 DENND1B DENND1C
DENND2D DENND3 DENND4A DENND4B DENND5A DENND5B DENND6A DENR DEPDC1B DEPDC4 DEPDC5 DEPP1 DEPTOR DERL1 DERL2 DESI1 DESI2 DET1 DFFA DFFB DGAT1 DGCR6 DGCR6L DGCR8 DGKA
DGKD DGKH DGLUCY DGUOK DHCR24 DHCR7 DHDDS DHFR DHFR2 DHODH DHPS DHRS1 DHRS11 DHRS12 DHRS13 DHRS3 DHRS4L1 DHRS7 DHRS7B DHTKD1 DHX15 DHX29 DHX32 DHX33 DHX34
DHX35 DHX36 DHX37 DHX38 DHX40 DHX58 DHX8 DHX9 DIABLO DIAPH1 DIAPH3 DICER1 DICER1-AS1 DIDO1 DIMT1 DIP2A DIP2B DIPK1A DIPK2A DIS3 DIS3L2 DISC1 DISP1 DIXDC1 DKFZP434J0226
DKKL1 DLAT DLD DLEU1 DLEU2 DLG2 DLG4 DLGAP1 DLGAP5 DLK2 DLL4 DLST DLX2 DLX4 DMAC2 DMAC2L DMAP1 DMC1 DMRT1 DMTF1 DMWD DMXL1 DMXL2 DNA2 DNAAF10
DNAAF11 DNAAF19 DNAAF2 DNAAF5 DNAH10 DNAH7 DNAI1 DNAI3 DNAI4 DNAI7 DNAJA1 DNAJA2 DNAJA3 DNAJB1 DNAJB11 DNAJB12 DNAJB14 DNAJB2 DNAJB4 DNAJB5 DNAJB9 DNAJC1 DNAJC10 DNAJC11 DNAJC14
DNAJC15 DNAJC16 DNAJC17 DNAJC18 DNAJC19 DNAJC2 DNAJC24 DNAJC25 DNAJC25-GNG10 DNAJC27 DNAJC27-AS1 DNAJC28 DNAJC3 DNAJC30 DNAJC4 DNAJC5 DNAJC6 DNAJC7 DNAJC8 DNAJC9 DNAJC9-AS1 DNAL1 DNASE1L1 DNASE1L3 DNASE2
DNLZ DNM1 DNM1L DNM2 DNM3 DNMT1 DNMT3A DNMT3B DNPEP DNPH1 DNTTIP1 DNTTIP2 DOC2GP DOCK10 DOCK11 DOCK2 DOCK4 DOCK5 DOCK7 DOHH DOK2 DOK3 DOLK DONSON DOP1A
DORIP1 DOT1L DPAGT1 DPCD DPEP3 DPF3 DPH1 DPH3 DPH5 DPH6 DPH7 DPM1 DPM2 DPM3 DPP3 DPP4 DPP8 DPP9 DPPA4 DPY19L3 DPY19L4 DPY30 DPYD DPYSL2 DPYSL5
DQX1 DR1 DRAM1 DRAM2 DRAP1 DRAXIN DRC10 DRC12 DRC3 DRC8 DRD2 DRD3 DRD4 DRG1 DRG2 DROSHA DSCC1 DSCR9 DSE DSEL DSN1 DSTYK DTL DTNA DTNB
DTNBP1 DTWD1 DTWD2 DTX3 DTX3L DTX4 DTYMK DUS1L DUS2 DUS3L DUS4L DUSP1 DUSP10 DUSP11 DUSP12 DUSP16 DUSP19 DUSP2 DUSP22 DUSP23 DUSP28 DUSP3 DUSP4 DUSP5 DUSP6
DUSP8 DUT DVL2 DVL3 DXO DYM DYNC1I2 DYNC1LI1 DYNC1LI2 DYNC2I1 DYNC2I2 DYNC2LI1 DYNLL1 DYNLL2 DYNLRB1 DYNLRB2 DYNLT1 DYNLT2 DYNLT2B DYNLT3 DYNLT4 DYRK1A DYRK1B DYRK2 DYRK3
DZANK1 DZIP3 E2F1 E2F3 E2F4 E2F5 E2F6 E2F7 E2F8 E4F1 EAF1 EAF2 EAPP EARS2 EBAG9 EBF1 EBI3 EBNA1BP2 EBP ECD ECE2 ECEL1P2 ECH1 ECHDC1 ECHDC2
ECHS1 ECI1 ECI2 ECPAS ECSIT EDC3 EDC4 EDDM3B EDEM1 EDEM2 EDEM3 EDF1 EDIL3 EDN1 EDN2 EDRF1 EEA1 EED EEF1A1 EEF1AKMT1 EEF1AKMT2 EEF1AKMT3 EEF1B2 EEF1D EEF1E1
EEF1E1-BLOC1S5 EEF1G EEF2 EEF2K EEFSEC EEIG2 EFCAB11 EFCAB13 EFCAB14 EFCAB6 EFCAB7 EFEMP2 EFHC1 EFHD1 EFL1 EFNA4 EFNA5 EFNB3 EFR3A EFTUD2 EGFEM1P EGLN2 EGLN3 EGOT EGR1
EGR2 EGR3 EGR4 EHBP1 EHBP1L1 EHD1 EHD3 EHD4 EHHADH EHMT1 EI24 EID1 EID2B EID3 EIF1 EIF1AD EIF1AX EIF1B EIF2A EIF2AK1 EIF2AK2 EIF2AK3 EIF2B1 EIF2B3 EIF2B4
EIF2B5 EIF2D EIF2S1 EIF2S2 EIF2S3 EIF3A EIF3B EIF3D EIF3E EIF3F EIF3G EIF3H EIF3I EIF3J EIF3K EIF3L EIF3M EIF4A1 EIF4A2 EIF4A3 EIF4B EIF4E EIF4E1B EIF4E2 EIF4EBP1
EIF4EBP2 EIF4EBP3 EIF4ENIF1 EIF4G1 EIF4G2 EIF4G3 EIF4H EIF5 EIF5A EIF5A2 EIF5B EIF6 EIPR1 ELAC1 ELAC2 ELAPOR1 ELAVL1 ELAVL3 ELF1 ELF3 ELF4 ELF5 ELK1 ELK3 ELK4
ELL ELL2 ELL3 ELMO1 ELMO2 ELMO3 ELMOD2 ELMOD3 ELOB ELOC ELOF1 ELOVL1 ELOVL5 ELOVL6 ELP1 ELP2 ELP3 ELP4 ELP5 ELP6 EMC1 EMC10 EMC2 EMC3 EMC4
EMC6 EMC7 EMC8 EMC9 EMD EME1 EME2 EMG1 EML2 EML3 EML6 EMP3 EMSY EMX2 ENAH ENC1 ENDOD1 ENDOG ENDOV ENKD1 ENKUR ENO1 ENO1-AS1 ENO3 ENO4
ENOPH1 ENOSF1 ENPP2 ENSA ENTPD3-AS1 ENTPD4 ENTPD6 ENTPD8 ENTR1 ENTREP3 ENY2 EOGT EOLA1 EOLA2 EP300 EP400 EP400P1 EPB41 EPB41L2 EPB41L4A-AS1 EPB41L4B EPB41L5 EPC1 EPC2 EPCAM
EPCIP-AS1 EPG5 EPHA1 EPHA10 EPHA2 EPHA4 EPHA7 EPHB1 EPHB2 EPHB3 EPHB4 EPHX3 EPM2A EPM2AIP1 EPN1 EPOP EPOR EPRS1 EPS15 EPSTI1 ERAL1 ERAP1 ERAP2 ERBB2 ERBB3
ERBIN ERC1 ERCC1 ERCC2 ERCC3 ERCC4 ERCC5 ERCC6 ERCC6L2 ERCC6L2-AS1 ERCC8 ERF ERG28 ERGIC1 ERGIC2 ERGIC3 ERH ERI1 ERI2 ERICH6 ERLEC1 ERLIN1 ERLIN2 ERMARD ERMN
ERMP1 ERN1 ERO1A ERO1B ERP29 ERP44 ERV3-1 ESCO1 ESCO2 ESF1 ESPL1 ESPNL ESR1 ESR2 ESRG ESRP1 ESRP2 ESRRA ESS2 ESYT1 ESYT2 ETF1 ETFA ETFB ETFDH
ETFRF1 ETHE1 ETNK1 ETV2 ETV3 ETV5 ETV6 EVA1B EVC EVI2A EVI2B EVL EWSR1 EXD1 EXD2 EXD3 EXO1 EXOC1 EXOC2 EXOC3L1 EXOC5 EXOC6B EXOC7 EXOC8 EXOSC1
EXOSC10 EXOSC3 EXOSC4 EXOSC5 EXOSC6 EXOSC7 EXOSC8 EXOSC9 EXPH5 EXT1 EXTL2 EYA1 EYA3 EZH2 EZR F11R F2RL1 F2RL3 FAABTP FAAH FAAP100 FAAP24 FABP3 FABP5P3 FABP6
FADD FADS1 FADS2 FAF1 FAF2 FAHD1 FAHD2A FAM110A FAM110C FAM111A FAM111B FAM114A2 FAM117A FAM117B FAM120A FAM120AOS FAM120B FAM131A FAM133B FAM135A FAM13A FAM13B FAM149B1 FAM151A FAM151B
FAM161A FAM161B FAM162A FAM167A FAM167B FAM168A FAM168B FAM174A FAM174B FAM174C FAM177A1 FAM184A FAM185A FAM193B FAM20B FAM216A FAM218A FAM219A FAM219B FAM220A FAM221A FAM222A FAM227B FAM234A FAM32A
FAM3C FAM43A FAM47E FAM50B FAM53C FAM76A FAM76B FAM86HP FAM89B FAM8A1 FAM90A1 FAM91A1 FAN1 FANCA FANCC FANCD2 FANCF FANCG FANCI FANCL FANCM FARP2 FARS2 FARSA FARSB
FAS FAS-AS1 FASN FASTK FASTKD1 FASTKD2 FASTKD3 FASTKD4 FASTKD5 FAT2 FAU FAXC FAXDC2 FBF1 FBLIM1 FBLL1 FBN1 FBXL12 FBXL13 FBXL15 FBXL17 FBXL18 FBXL19 FBXL19-AS1 FBXL20
FBXL3 FBXL5 FBXL6 FBXL8 FBXL9P FBXO11 FBXO15 FBXO16 FBXO17 FBXO21 FBXO22 FBXO24 FBXO28 FBXO30 FBXO31 FBXO33 FBXO34 FBXO36 FBXO38 FBXO4 FBXO40 FBXO41 FBXO42 FBXO43 FBXO45
FBXO46 FBXO48 FBXO5 FBXO6 FBXO7 FBXO8 FBXW11 FBXW2 FBXW4 FBXW5 FBXW7 FBXW9 FCAMR FCER2 FCF1 FCGR2A FCHO1 FCHSD2 FCMR FCRL4 FCRLA FCSK FDFT1 FDPS FDX1
FDX2 FDXACB1 FDXR FEM1A FEM1B FEM1C FEN1 FER FER1L4 FERMT2 FERMT3 FERRY3 FES FEV FEZ2 FFAR1 FGD2 FGD6 FGF1 FGF11 FGF12 FGF14 FGF14-IT1 FGF19 FGF2
FGF21 FGF8 FGF9 FGFBP3 FGFR1 FGFR1OP2 FGFR2 FGFR4 FGGY FGR FH FHAD1 FHIP1A FHIP1B FHOD1 FIBP FIG4 FIGNL1 FILIP1 FIMP1 FIRRM FIS1 FITM2 FIZ1 FKBP10
FKBP11 FKBP14 FKBP15 FKBP1A FKBP1A-SDCBP2 FKBP2 FKBP3 FKBP4 FKBP5 FKBP7 FKBP8 FKBPL FKTN FLAD1 FLCN FLI1 FLII FLJ13224 FLJ21408 FLJ22184 FLJ30679 FLJ33534 FLJ37035 FLJ42351 FLJ45079
FLNB FLOT2 FLRT3 FLT1 FLT3LG FLVCR1 FLVCR1-DT FLVCR2 FLYWCH1 FLYWCH2 FMC1 FMNL2 FMNL3 FMO4 FN1 FN3KRP FNBP1L FNBP4 FNDC11 FNDC3A FNDC3B FNDC5 FNDC8 FNIP1 FNTA
FNTB FOS FOSB FOSL1 FOSL2 FOXA3 FOXD2 FOXD3 FOXJ1 FOXJ3 FOXK1 FOXK2 FOXM1 FOXN2 FOXO3 FOXP1 FOXP2 FOXP4 FOXQ1 FOXRED1 FOXRED2 FPGS FPGT FPGT-TNNI3K FRA10AC1
FRAS1 FRAT1 FRAT2 FREM2 FRG1 FRRS1 FRS2 FRS3 FRY FRYL FSCN1 FSD2 FSIP1 FSIP2 FTH1 FTL FTO FTSJ3 FTX FUBP1 FUBP3 FUCA1 FUCA2 FUNDC1 FUNDC2
FUOM FUS FUT1 FUT2 FUT2BP FUT4 FUT8 FUT9 FUZ FXN FXR1 FXYD2 FYCO1 FYRD1 FYTTD1 FZD10 FZD2 FZD5 FZD7 FZR1 G0S2 G3BP1 G3BP2 G6PC3 GAB1
GAB2 GABARAP GABARAPL1 GABARAPL2 GABPA GABPB1 GABPB1-IT1 GABPB2 GABRG2 GAD1 GADD45A GADD45B GADD45G GADD45GIP1 GAK GALC GALE GALK2 GALM GALNT10 GALNT11 GALNT13 GALNT2 GALNT4 GALNT5
GALNT6 GALNT7 GALNT8 GALR3 GALT GAN GANAB GANC GAP43 GAPDH GAPDHS GAPVD1 GAR1 GAREM2 GARIN5A GARRE1 GARS1 GART GAS2 GAS5 GATA3 GATAD1 GATAD2A GATAD2B GATB
GATC GATD3 GBA1 GBA1LP GBE1 GBF1 GBP4 GBP6 GCA GCAT GCC1 GCC2 GCDH GCFC2 GCH1 GCHFR GCLC GCLM GCN1 GCNT1 GCNT2 GCSAM GDAP1 GDAP2 GDE1
GDF9 GDI2 GDPD1 GDPD2 GDPD3 GEM GEMIN2 GEMIN5 GEMIN6 GEMIN7 GEMIN8 GEMIN8P4 GEN1 GET3 GET4 GFER GFI1 GFM1 GFM2 GFOD2 GFUS GGA1 GGA2 GGA3 GGCT
GGCX GGNBP2 GGPS1 GHDC GHITM GHRL GID4 GID8 GIMAP2 GIMAP5 GIMAP6 GIMAP8 GIN1 GINM1 GINS1 GINS3 GINS4 GIPC1 GIPC2 GIPR GIT2 GJA1 GJA10 GK GK5
GLA GLB1L GLB1L3 GLCCI1 GLCE GLG1 GLI1 GLI3 GLIPR1 GLIPR1L1 GLIPR1L2 GLIS2 GLMN GLO1 GLOD4 GLRX GLRX5 GLS GLT8D1 GLUD1 GLUL GLYATL1 GLYCTK GLYR1 GM2A
GMCL1 GMEB2 GMFB GMIP GMNN GMPPA GMPPB GMPR2 GNA13 GNA14 GNAI2 GNAI3 GNAL GNAQ GNAS-AS1 GNAT1 GNB1 GNB1L GNB2 GNG10 GNG13 GNG2 GNG3 GNG4 GNG5
GNGT2 GNL2 GNL3 GNPDA1 GNPDA2 GNPNAT1 GNPTG GNRHR2 GNS GOLGA1 GOLGA3 GOLGA4 GOLGA5 GOLGA7 GOLGB1 GOLIM4 GOLM2 GOLPH3 GOLT1A GOLT1B GON4L GON7 GOPC GORAB GORASP1
GORASP2 GOSR1 GOSR2 GOT1 GOT2 GPAA1 GPALPP1 GPAM GPAT4 GPATCH1 GPATCH11 GPATCH2 GPATCH2L GPATCH3 GPATCH4 GPATCH8 GPBP1 GPBP1L1 GPC6 GPCPD1 GPD2 GPER1 GPHN GPKOW GPN1
GPN2 GPN3 GPR107 GPR108 GPR132 GPR137C GPR15 GPR15LG GPR160 GPR176 GPR18 GPR180 GPR183 GPR19 GPR3 GPR33 GPR37 GPR37L1 GPR55 GPR6 GPR65 GPR78 GPR82 GPR84 GPR88
GPRASP1 GPS2 GPSM2 GPX1 GPX4 GPX8 GRAMD1A GRAMD1C GRAMD2A GRAMD2B GRAP2 GRB10 GRB2 GRB7 GRHL2 GRHL3 GRHPR GRIA4 GRIN1 GRIN3A GRINA GRIPAP1 GRK2 GRK4 GRK5
GRK6 GRM2 GRN GRPEL2 GRSF1 GRWD1 GSAP GSDMB GSE1 GSK3A GSK3B GSPT1 GSR GSS GSTA4 GSTCD GSTM4 GSTO2 GSTP1 GSTZ1 GSX1 GTF2A1 GTF2B GTF2E1 GTF2E2
GTF2F1 GTF2F2 GTF2H1 GTF2H3 GTF2H5 GTF2I GTF3A GTF3C1 GTF3C2 GTF3C3 GTF3C4 GTF3C5 GTF3C6 GTPBP1 GTPBP10 GTPBP2 GTPBP3 GTPBP4 GTPBP8 GTSE1 GTSE1-DT GUCD1 GUCY1B1 GUCY2C GUF1
GUK1 GULP1 GUSB GUSBP1 GUSBP11 GUSBP2 GUSBP4 GUSBP5 GXYLT1 GYPC GYS1 H1-0 H1-1 H1-10 H1-10-AS1 H1-2 H1-3 H1-4 H1-5 H2AC11 H2AC12 H2AC13 H2AC14 H2AC15 H2AC16
H2AC17 H2AC20 H2AC21 H2AC25 H2AC4 H2AC6 H2AC7 H2AC8 H2AJ H2AX H2AZ1 H2AZ2 H2BC10 H2BC11 H2BC12 H2BC13 H2BC14 H2BC15 H2BC17 H2BC18 H2BC21 H2BC26 H2BC3 H2BC4 H2BC5
H2BC6 H2BC7 H2BC8 H2BC9 H3-3A H3-3B H3C1 H3C10 H3C11 H3C12 H3C13 H3C2 H3C3 H3C4 H3C6 H3C7 H3C8 H3P6 H4C1 H4C11 H4C12 H4C13 H4C16 H4C2 H4C3
H4C4 H4C5 H4C6 H4C8 H4C9 HACD2 HACD4 HACL1 HACL2 HADH HAGH HAPLN3 HAPSTR1 HARBI1 HARS1 HARS2 HAS2 HASPIN HAT1 HAUS2 HAUS4 HAUS5 HAUS6 HAUS8 HAVCR2
HAX1 HBP1 HBQ1 HBS1L HCFC1 HCFC1R1 HCFC2 HCG11 HCG18 HCG25 HCK HCLS1 HCN3 HCST HDAC1 HDAC10 HDAC2 HDAC3 HDAC4 HDAC5 HDAC7 HDDC3 HDGF HDGFL3 HDHD2
HDHD3 HDIP1 HDLBP HDX HEATR1 HEATR5A HEATR5B HEBP2 HECA HECTD1 HECTD2 HECTD3 HECTD4 HECW1 HEG1 HELB HELLS HELQ HELT HELZ HEMK1 HEMK2 HENMT1 HEPH HERC1
HERC3 HERC4 HERC5 HERC6 HERPUD1 HERPUD2 HES1 HES3 HES4 HES7 HESX1 HEXA HEXA-AS1 HEXD HEXIM1 HEXIM2 HEY1 HFM1 HGS HGSNAT HHAT HIBADH HIBCH HIC1 HIF1A
